Organism: Homo sapiens
Source: ChEA3 tissue library, innate immunity
Content: genes co-expressed with the factor in samples of this tissue

Co-expressed genes (300):
ACTN4, WWP2, LCP1, DPP9, PRKCD, FMNL1, PCNX3, ARHGAP30, GGA3, TPM3, DOCK8, DNM2, DIAPH1, GMIP, ZNF687, ZBTB7B, IKBKB, NPLOC4, ZDHHC5, CHTF8, ZNF384, ATF6B, WIPF1, TYK2, CAMTA2,
CSNK1G2, PITPNM1, XPO6, PPP6R1, KHNYN, IKZF1, SMARCD2, DOCK10, RAPGEF1, KDM2B, TRAPPC10, PARP4, ANKHD1-EIF4EBP3, SYMPK, NMT1, WDR1, DCAF15, NUP62, MYH9, WASF2, AKNA, CDC42SE1, ARF3, USP19, TSC22D4,
TMEM164, PYCR2, ADPGK, TTC7A, SF3A1, DENND4B, MTRR, NCKAP1L, SEC16A, AGPAT3, SSH3, STK4, ARPC2, QRICH1, TIRAP, REPIN1, ATP13A1, JADE2, TLN1, UNC13D, NCOA3, VPS11, MOB3A, NOP9, WDR33,
CAPN1, RP11-488L18.4, RAVER1, NSF, SRF, MYL12A, SH2B3, MRTFA, NKIRAS2, OGDH, SH3BP1, NECAP2, PSD4, SZRD1, ELF1, NUP98, KDM5C, PTBP1, DAP, BAZ2A, CHPF2, SMCR8, SLC37A1, ZNF646, MED12,
EHD4, ADCY7, EFCAB14, SEPSECS, SHC1, MOB1A, CNOT11, NDOR1, KLF13, APBB1IP, IL13RA1, PHETA2, TOR4A, ZDHHC18, PRR13, PCBP1, ARHGAP45, CSF2RB, EHBP1L1, SYNGR2, PTPA, BTK, BAG6, EDEM1, GUCD1,
CMTM6, RXRB, WDTC1, ARHGEF2, MOGS, GRK3, FAM120A, TRAF7, RASSF3, ARHGEF1, NFATC2IP, CHFR, PLPBP, HOMEZ, HLA-B, FMNL3, ZNF710, ETV6, UBA1, CD74, MCM3AP, CYTH1, BCL2L11, IRF3, KDM2A,
PTK2B, PIK3CD, GRK2, UBE2Q1, TAP2, SLC12A9, DHX8, PHF8, TAPBP, ARRB1, MAPKAPK3, PIK3CG, SLC71A2, PRMT2IP, TTC31, ESRRA, SEC23B, MBNL1, MYO1F, RPS6KA1, PFN1, SYVN1, FBXO9, CRTC2, ZMIZ2,
ANXA11, CD53, ZNF142, INPP5D, LGALS9, LRRFIP1, MLX, SPG11, MAP3K14, CNOT1, METTL25B, ZXDC, MAT2B, SNX15, PPP1R3D, UBE2F, EIF3D, CFL1, SPRED2, DENND1B, STXBP2, BRPF1, TMEM69, SZT2, ARMH3,
CD86, LRCH4, ST3GAL2, AKT2, BAHD1, MAP3K11, ELF4, GTF3C2, RAB29, SPINT1, INPPL1, ATP11A, CNPPD1, PRRG4, MT-CO1, IQSEC2, FLII, HLA-C, GIT2, APOBR, MAP2K7, CCDC88B, CERS2, RNPEP, PIEZO1,
SRPRA, TRAPPC12, SPN, STAT5B, MIGA2, USP4, LRRC8D, FBRS, SLC5A6, ADAR, SEC24C, CTD-3214H19.4, PLCB2, MSL3, ATG2A, LRP10, HCLS1, SRGAP2D, TMEM127, ZNF137P, NAGA, RP11-438J1.1, PACSIN2, KCNC3, APH1A,
CPT1A, C2CD2L, INO80, CICP14, E2F4, WBP11, SEC24D, MARS1, LASP1, SUN2, AMMECR1, EIF4H, ACIN1, TMEM214, VTI1A, AP2A1, SMG5, BRD2, MICAL2, IRAK4, ANKRD52, HSH2D, CEP85, DNMT1, MT-CO3,
SIRPA, MR1, MBP, MICAL1, ADAMTSL4, POLG, FNBP1, SNX1, FOXJ2, SH3KBP1, UBE3C, ZBED10P, RAB43, TGFBR2, BIN2, MYO1C, MTMR12, COG2, ARAF, CARD6, ZYX, ERAP1, PTPRE, SEC14L1P1, FMC1-LUC7L2

Transcription factor: STAT6 (signal transducer and activator of transcription 6)
